abnormal regulation of cytokinetic cell separation
Schizosaccharomyces pombe, PomBase single-locus phenotype annotations

A regulation phenotype observed in the vegetative growth phase of the life cycle in which regulation of cytokinetic cell separation is abnormal.

Identifier: FYPO:0000202
Synonyms: abnormal regulation of cell separation after cytokinesis; abnormal regulation of cell separation following cytokinesis; abnormal regulation of cytokinetic cell separation during vegetative growth; abnormal regulation of mitotic cytokinetic cell separation
Parent terms: is a regulation phenotype during vegetative growth; is a abnormal cellular process during vegetative growth

Genes whose perturbation gives this phenotype (1):
- fic1 (contractile ring-membrane anchor Fic1): fic1delta (deletion, microscopy) PMID:37158439
